Set: KEL1
Species: Saccharomyces cerevisiae
Database: YeastEnrichr library PPI Hubs BioGRID 2018
Set type: interaction partners of the named gene

Genes (74):
CDC14 LAM4 KEL1 BEM2 RPB3 SMY1 KIN3 ERP3 HSK3 SPR3 MYO2 ISW1 LTE1 BCK2 SPA2 SSO1 RPT5 DHH1 MUM2 SGM1 ARR1 END3 GZF3 NST1 ETP1
MLP2 COY1 SWE1 ARE1 SIR4 CDC42 TEM1 KIN1 CDC28 FUS2 GEA1 BUD14 CDC3 PTK2 SST2 KEL2 KIN4 RNA1 DYN1 SPC105 PUF3 HDA3 STP22 SNX41 IBA57
SBP1 CLB2 SWC3 GLC7 PUF2 MIH1 MSF1 FCP1 TOG1 KIN2 TPK3 MPD2 GSC2 YMR181C KIP2 SPC72 BUD27 TPD3 GYP5 STD1 EPO1 PAC1 PEA2 RLF2
